Gene set: tbxta
Species: Danio rerio
Database: FishEnrichr library GO Biological Process 2018
Set type: genes annotated to a Gene Ontology biological process

Genes (53):
acvr1l bhlha15 bmp2b cdca7a ctnnb1 dhrs9 dnmt3bb ext2 extl3 foxc1a foxn1 fzd5 gli2a isl2a isl2b itga5 jag1a lnx2a lnx2b mbtps1 mgaa mmp23bb ndrg1b nkx2 nr5a2
nup62l onecut3a pnpla3 polr3b ppp1cb ppp1r12a prkcsh rnpc3 samm50 sec63 selenoh sema3d si:ch211-287a12 slc16a2 smo snx7 srebf1 srebf2 suv39h1a tbl3 tbx2b tdgf1 trappc11 trib1 utp25
vps11 wdr55 xbp1
